Organism: Xenopus laevis
Source: Alliance of Genome Resources disease annotations
Evidence codes: IEA electronic annotation

Associated genes (2):
- cdc45.L (cell division cycle 45 L homeolog): implicated via orthology, IEA based on CDC45 (Hsa)
- cdc45.S (cell division cycle 45 S homeolog): implicated via orthology, IEA based on CDC45 (Hsa)

Disease: Meier-Gorlin syndrome 7
A Meier-Gorlin syndrome that has material basis in homozygous or compound heterozygous mutation in the CDC45 gene on chromosome 22q11.
Identifier: DOID:0080518
Synonyms: CDC45-RELATED CONDITION; MGORS7
Parent terms: is a autosomal recessive disease; is a Meier-Gorlin syndrome
